Gene set: abnormality of divalent inorganic cation homeostasis
Species: Homo sapiens
Database: Harmonizome dataset HPO Gene-Disease Associations
Description: An abnormality of divalent inorganic cation homeostasis. (Human Phenotype Ontology, HP_0010927)
Link: http://compbio.charite.de/hpoweb/showterm?id=HP:0010927
Set type: phenotype
Association: gene-phenotype associations by mapping disease genes to disease phenotypes
Measurement: association by data aggregation

Genes (95):
- ALPL (alkaline phosphatase, biomineralization associated)
- AP2S1 (adaptor related protein complex 2 subunit sigma 1)
- ARVCF (ARVCF delta catenin family member)
- ATP7B (ATPase copper transporting beta)
- BAZ1B (bromodomain adjacent to zinc finger domain 1B)
- CAMKMT (calmodulin-lysine N-methyltransferase)
- CASR (calcium sensing receptor)
- CAV1 (caveolin 1)
- CCBE1 (collagen and calcium binding EGF domains 1)
- CDC73 (cell division cycle 73)
- CDKN1A (cyclin dependent kinase inhibitor 1A)
- CDKN1B (cyclin dependent kinase inhibitor 1B)
- CDKN1C (cyclin dependent kinase inhibitor 1C)
- CDKN2B (cyclin dependent kinase inhibitor 2B)
- CDKN2C (cyclin dependent kinase inhibitor 2C)
- CFTR (CF transmembrane conductance regulator)
- CHD7 (chromodomain helicase DNA binding protein 7)
- CLCN5 (Cl-/H+ antiporter 5)
- CLCN7 (Cl-/H+ antiporter 7)
- CLCNKB (chloride voltage-gated channel Kb)
- CLDN16 (claudin 16)
- CLDN19 (claudin 19)
- CLIP2 (CAP-Gly domain containing linker protein 2)
- COL10A1 (collagen type X alpha 1 chain)
- COMT (catechol-O-methyltransferase)
- CYP24A1 (cytochrome P450 family 24 subfamily A member 1)
- CYP27B1 (cytochrome P450 family 27 subfamily B member 1)
- EGF (epidermal growth factor)
- ELN (elastin)
- FAM111A (FAM111 trypsin like peptidase A)
- FAT4 (FAT atypical cadherin 4)
- FXYD2 (FXYD domain containing ion transport regulator 2)
- GATA3 (GATA binding protein 3)
- GCM2 (GCM transcription factor 2)
- GNA11 (G protein subunit alpha 11)
- GNAS (GNAS complex locus)
- GNAS-AS1 (GNAS antisense RNA 1)
- GP1BB (glycoprotein Ib platelet subunit beta)
- GTF2I (general transcription factor IIi)
- GTF2IRD1 (GTF2I repeat domain containing 1)
- HIRA (histone cell cycle regulator)
- IFT122 (intraflagellar transport 122)
- KCNJ1 (potassium inwardly rectifying channel subfamily J member 1)
- KCNJ10 (potassium inwardly rectifying channel subfamily J member 10)
- KCNJ5 (potassium inwardly rectifying channel subfamily J member 5)
- KIF1B (kinesin family member 1B)
- LIMK1 (LIM domain kinase 1)
- MEN1 (menin 1)
- MT-CO1 (mitochondrially encoded cytochrome c oxidase I)
- MT-CO2 (mitochondrially encoded cytochrome c oxidase II)
- MT-CO3 (mitochondrially encoded cytochrome c oxidase III)
- MT-ND1 (mitochondrially encoded NADH dehydrogenase 1)
- MT-ND4 (mitochondrially encoded NADH dehydrogenase 4)
- MT-ND5 (mitochondrially encoded NADH dehydrogenase 5)
- MT-ND6 (mitochondrially encoded NADH dehydrogenase 6)
- MT-TF (mitochondrially encoded tRNA phenylalanine)
- MT-TH (mitochondrially encoded tRNA histidine)
- MT-TL1 (mitochondrially encoded tRNA leucine 1 (UUA/G))
- MT-TQ (mitochondrially encoded tRNA glutamine)
- MT-TS1 (mitochondrially encoded tRNA serine 1 (UCN))
- MT-TS2 (mitochondrially encoded tRNA serine 2 (AGU/C))
- MT-TW (mitochondrially encoded tRNA tryptophan)
- NOTCH3 (notch receptor 3)
- OCRL (OCRL inositol polyphosphate-5-phosphatase)
- PDGFRB (platelet derived growth factor receptor beta)
- PIGT (phosphatidylinositol glycan anchor biosynthesis class T)
- PPM1B (protein phosphatase, Mg2+/Mn2+ dependent 1B)
- PREPL (prolyl endopeptidase like)
- PTH (parathyroid hormone)
- PTH1R (parathyroid hormone 1 receptor)
- RET (ret proto-oncogene)
- RFC2 (replication factor C subunit 2)
- RMRP (RNA component of mitochondrial RNA processing endoribonuclease)
- SARS2 (seryl-tRNA synthetase 2, mitochondrial)
- SDHB (succinate dehydrogenase complex iron sulfur subunit B)
- SDHD (succinate dehydrogenase complex subunit D)
- SEMA3E (semaphorin 3E)
- SLC12A1 (solute carrier family 12 member 1)
- SLC12A3 (solute carrier family 12 member 3)
- SLC34A1 (solute carrier family 34 member 1)
- SLC34A3 (solute carrier family 34 member 3)
- SLC3A1 (solute carrier family 3 member 1)
- SLC4A1 (solute carrier family 4 member 1 (Diego blood group))
- SNX10 (sorting nexin 10)
- STX16 (syntaxin 16)
- TBCE (tubulin folding cofactor E)
- TBL2 (transducin beta like 2)
- TBX1 (T-box transcription factor 1)
- TCIRG1 (T cell immune regulator 1, ATPase H+ transporting V0 subunit a3)
- TNFSF11 (TNF superfamily member 11)
- TRPM6 (transient receptor potential cation channel subfamily M member 6)
- UBR1 (ubiquitin protein ligase E3 component n-recognin 1)
- UFD1 (ubiquitin recognition factor in ER associated degradation 1)
- VDR (vitamin D receptor)
- VHL (von Hippel-Lindau tumor suppressor)
